gga-miR-96-3p
Gallus gallus, miRDB v6.0

Method: targets predicted by MirTarget, scored from 50 to 100; a score above 80 is most likely real

Predicted targets, score 80 to 90 (43):
BAG1, BCAT1, BCL7A, BEND4, BORCS5, CAMK2D, CHN2, CHRNA8, CTBS, CYRIA, DCUN1D1, EDN3, ENTPD3, ERP44, GOLGA3, GPR180, IFT80, JAKMIP2, KLF7, LRCH1, MARK1, MCTP2, MLIP, MTMR7, MXRA5,
NKD1, NUP153, PACSIN2, PBX3, PDPK1, PIN1, PPP4R3A, PUDP, RCOR1, RUNX1, RXFP1, SERPINB10B, SIM1, SLC9A3, SPAG6, THEMIS, VLDLR, ZC3H6

Predicted targets, score 90 to 100 (20):
- CALD1 (caldesmon 1)
- EPAS1 (endothelial PAS domain protein 1)
- FBXO8 (F-box protein 8)
- GABRG1 (gamma-aminobutyric acid type A receptor gamma1 subunit)
- GLRA2 (glycine receptor alpha 2)
- HOXD8 (homeobox D8)
- LCORL (ligand dependent nuclear receptor corepressor like)
- MANEA (mannosidase endo-alpha)
- MAPKAPK5 (mitogen-activated protein kinase-activated protein kinase 5)
- NEO1 (neogenin 1)
- OGN (osteoglycin)
- PLPPR5 (phospholipid phosphatase related 5)
- PNN (pinin, desmosome associated protein)
- PRDM1 (PR/SET domain 1)
- RPS24 (ribosomal protein S24)
- SACK1B (scaffolding CK1 anchoring protein B)
- SH3YL1 (SH3 and SYLF domain containing 1)
- SPOCK3 (SPARC/osteonectin, cwcv and kazal like domains proteoglycan 3)
- SRPRA (SRP receptor alpha subunit)
- UBE2B (ubiquitin conjugating enzyme E2 B)

Transcript models since retired from RefSeq, score 80 or more (34):
- XM_003642990
- XM_004943515
- XM_004945565
- XM_015274100
- XM_015274672
- XM_015274682
- XM_015275130
- XM_015275156
- XM_015275673
- XM_015276404
- XM_015278277
- XM_015279011
- XM_015279048
- XM_015279049
- XM_015279050
- XM_015279052
- XM_015279053
- XM_015282163
- XM_015282165
- XM_015282498
- XM_015282541
- XM_015282543
- XM_015283899
- XM_015283900
- XM_015287355
- XM_015290091
- XM_015290641
- XM_015290742
- XM_015291767
- XM_015291768
- XM_015291769
- XM_015291770
- XM_015294047
- XM_015299299
